MP_ABNORMAL_INTESTINAL_MUCOSA_THICKNESS
Mus musculus, MSigDB 2026.2.Mm, Mammalian Phenotype Ontology

anomaly in the width of the mucosal layer that lines the intestine

Exact source: MP:0014217

Members (5):
Fam3d Gpa33 Slc12a2 St6galnac1 Zranb1
